Organism: Homo sapiens
Source: miEAA, miRTarBase mature

microRNAs (14):
hsa-miR-20b-3p hsa-miR-6499-5p hsa-miR-485-5p hsa-miR-7977 hsa-miR-3929 hsa-miR-6884-5p hsa-miR-4478 hsa-miR-1203 hsa-miR-5588-3p hsa-miR-2114-5p hsa-miR-6720-3p hsa-miR-665 hsa-miR-5690 hsa-miR-4750-5p

microRNA set: MGAM
